metanephric nephron morphogenesis
Rattus norvegicus, Gene Ontology annotations

The process in which the anatomical structures of the metanephric nephron are generated and organized. A metanephric nephron is the functional unit of the metanephros.

Identifier: GO:0072273
Parent terms: is a nephron morphogenesis; part of metanephros morphogenesis; part of metanephric nephron development
Child terms with annotated genes: metanephric comma-shaped body morphogenesis (4); metanephric nephron tubule morphogenesis (8); metanephric renal vesicle morphogenesis (10); metanephric S-shaped body morphogenesis (4); mesenchymal stem cell maintenance involved in metanephric nephron morphogenesis (1)
Aspect: biological process
Evidence codes: ISO sequence orthology

Genes annotated directly (1):
- Wnt4 (Wnt family member 4): acts upstream of or within, ISO

Further genes annotated to more specific terms (18):
Sox9 Hes5 Wt1 Hes1 Pax2 Pkd1 Pax8 Sall1 Sox8 Pdgfrb Grem1 Six2 Lgr4 Fmn1 Smo Lhx1 Kif26b Gdnf
